Organism: Dictyostelium discoideum
Source: Gene Ontology annotations
Aspect: biological process
Evidence codes: IBA biological aspect of ancestor

Genes annotated directly (1):
- ercc1: involved in, IBA

Further genes annotated to more specific terms (1):
DDB_G0294609

GO term: UV-damage excision repair
A DNA repair process that is initiated by an endonuclease that introduces a single-strand incision immediately 5' of a UV-induced damage site. UV-damage excision repair acts on both cyclobutane pyrimidine dimers (CPDs) and pyrimidine-pyrimidone 6-4 photoproducts (6-4PPs).
Identifier: GO:0070914
Synonyms: UV-damaged DNA endonuclease-dependent excision repair; UVDE-dependent excision repair; UVER
Parent terms: is a DNA repair; is a cellular response to UV
Child terms with annotated genes: DNA synthesis involved in UV-damage excision repair (1)
